ATAD1
Homo sapiens, miEAA, miRTarBase mature

microRNAs (5):
hsa-miR-192-5p, hsa-miR-218-5p, hsa-miR-146b-5p, hsa-miR-1260b, hsa-miR-215-5p
